Organism: Homo sapiens
Source: Harmonizome dataset HMDB Metabolites of Enzymes
Set type: metabolite
Association: protein-metabolite associations by manual literature curation
Measurement: association by literature curation

Genes (77):
- ABCB4 (ATP binding cassette subfamily B member 4)
- PITPNM1 (phosphatidylinositol transfer protein membrane associated 1)
- PLCD3 (phospholipase C delta 3)
- PCTP (phosphatidylcholine transfer protein)
- PLB1 (phospholipase B1)
- PLA2G4C (phospholipase A2 group IVC)
- PLA2G4A (phospholipase A2 group IVA)
- PLTP (phospholipid transfer protein)
- PLD2 (phospholipase D2)
- PEMT (phosphatidylethanolamine N-methyltransferase)
- PLSCR3 (phospholipid scramblase 3)
- PEBP1 (phosphatidylethanolamine binding protein 1)
- LCAT (lecithin-cholesterol acyltransferase)
- PLA2G12B (phospholipase A2 group XIIB)
- PLA2G2A (phospholipase A2 group IIA)
- PITPNA (phosphatidylinositol transfer protein alpha)
- SCGB1A1 (secretoglobin family 1A member 1)
- LRAT (lecithin retinol acyltransferase)
- PLD6 (phospholipase D family member 6)
- ATP8B2 (ATPase phospholipid transporting 8B2)
- CHKA (choline kinase alpha)
- PLA2G4E (phospholipase A2 group IVE)
- LPCAT3 (lysophosphatidylcholine acyltransferase 3)
- PLA2G4D (phospholipase A2 group IVD)
- LPCAT2 (lysophosphatidylcholine acyltransferase 2)
- PLA2G2F (phospholipase A2 group IIF)
- PTDSS1 (phosphatidylserine synthase 1)
- PLA2G4B (phospholipase A2 group IVB)
- CEPT1 (choline/ethanolamine phosphotransferase 1)
- PEBP4 (phosphatidylethanolamine binding protein 4)
- PITPNM2 (phosphatidylinositol transfer protein membrane associated 2)
- ATP8B1 (ATPase phospholipid transporting 8B1)
- MOGAT2 (monoacylglycerol O-acyltransferase 2)
- ATP8A1 (ATPase phospholipid transporting 8A1)
- ATP10A (ATPase phospholipid transporting 10A (putative))
- PITPNM3 (PITPNM family member 3)
- PCYT1A (phosphate cytidylyltransferase 1A, choline)
- BDH1 (3-hydroxybutyrate dehydrogenase 1)
- ATP8A2 (ATPase phospholipid transporting 8A2)
- PLSCR2 (phospholipid scramblase 2)
- PITPNB (phosphatidylinositol transfer protein beta)
- APOA5 (apolipoprotein A5)
- ATP11A (ATPase phospholipid transporting 11A)
- ATP11C (ATPase phospholipid transporting 11C (ATP11C blood group))
- ATP8B4 (ATPase phospholipid transporting 8B4 (putative))
- PLD1 (phospholipase D1)
- PLA2G15 (phospholipase A2 group XV)
- PLD4 (phospholipase D family member 4)
- SGMS1 (sphingomyelin synthase 1)
- PCYT1B (phosphate cytidylyltransferase 1B, choline)
- PLA2G10 (phospholipase A2 group X)
- LPCAT1 (lysophosphatidylcholine acyltransferase 1)
- ATP11B (ATPase phospholipid transporting 11B (putative))
- PLA2G1B (phospholipase A2 group IB)
- PNPLA6 (patatin like domain 6, lysophospholipase)
- PLA2G2E (phospholipase A2 group IIE)
- ATP10B (ATPase phospholipid transporting 10B (putative))
- PLSCR4 (phospholipid scramblase 4)
- ATP9A (ATPase phospholipid transporting 9A)
- LYPLA2 (lysophospholipase 2)
- LYPLA1 (lysophospholipase 1)
- CHPT1 (choline phosphotransferase 1)
- SGMS2 (sphingomyelin synthase 2)
- PLA2G4F (phospholipase A2 group IVF)
- PLA2G2C (phospholipase A2 group IIC)
- PLSCR5 (phospholipid scramblase family member 5)
- CLC (Charcot-Leyden crystal galectin)
- PLA2G2D (phospholipase A2 group IID)
- PLA2G12A (phospholipase A2 group XIIA)
- PLA2G3 (phospholipase A2 group III)
- PLA2G5 (phospholipase A2 group V)
- PLA2G6 (phospholipase A2 group VI)
- ATP8B3 (ATPase phospholipid transporting 8B3)
- PLD3 (phospholipase D family member 3)
- PLSCR1 (phospholipid scramblase 1)
- ARFGAP1 (ARF GTPase activating protein 1)
- ATP10D (ATPase phospholipid transporting 10D (putative))

Set: PC(18:0/18:1(9Z))
Link: http://www.hmdb.ca/metabolites/HMDB08038
